Organism: Homo sapiens
Source: miEAA, GO Annotations mature

microRNAs (3):
- hsa-miR-214-3p
- hsa-miR-29b-3p
- hsa-miR-9-5p

microRNA set: nucleus (GO:0005634)
